Organism: Dictyostelium discoideum
Source: Gene Ontology annotations
Aspect: molecular function
Evidence codes: IBA biological aspect of ancestor

Genes annotated directly: enables, IBA (5):
- DDB_G0281619
- DDB_G0283061 (hypothetical protein)
- DDB_G0286567 (hypothetical protein)
- pus1
- pus3

Further genes annotated to more specific terms (1):
DDB_G0267794

GO term: tRNA pseudouridine synthase activity
Catalysis of the reaction: tRNA uridine = tRNA pseudouridine. Conversion of uridine in a tRNA molecule to pseudouridine by rotation of the C1'-N-1 glycosidic bond of uridine in RNA to a C1'-C5.
Identifier: GO:0106029
Synonyms: transfer ribonucleate pseudouridine synthetase activity; transfer RNA pseudouridine synthetase activity; tRNA-pseudouridine synthase activity; tRNA-uridine isomerase activity; tRNA-uridine uracilmutase activity
Parent terms: is a pseudouridine synthase activity; is a catalytic activity, acting on a tRNA
Child terms with annotated genes: tRNA pseudouridine(38-40) synthase activity (1); tRNA pseudouridine(55) synthase activity (1)
